# mitotic domain 2

Organism: Drosophila melanogaster
Source: Alliance of Genome Resources curated wild-type expression

Bilaterally symmetric mitotic domain that includes ventral cells immediately anterior to the cephalic fold and a contiguous stripe of cells that extends dorsally along the anterior face of the cephalic fold.

Genes expressed here (3):
- His3: (gastrula stage, RNA in situ) PMID:11884612
- mod (modulo): (embryonic stage 8, immunohistochemistry) PMID:1425581; (embryonic stage 10, immunohistochemistry) PMID:1425581; 1 more
- stg (string): (embryonic stage 7, in situ reporter) PMID:10101114; (embryonic stage 9, in situ reporter) PMID:10101114; 2 more

Identifier: FBbt:00000061
Synonyms: mitotic domain delta14-2
Parent terms: is a mitotic domain; part of stage 7 embryo; part of stage 8 embryo
